microRNA: cfa-miR-491
Species: Canis lupus familiaris
Database: miRDB v6.0
Method: targets predicted by MirTarget, scored from 50 to 100; a score above 80 is most likely real

Predicted targets, score 80 to 90 (50):
- ADO (2-aminoethanethiol dioxygenase)
- ASH1L (ASH1 like histone lysine methyltransferase)
- C15H1orf185 (chromosome 15 C1orf185 homolog)
- C18H7orf57 (chromosome 18 C7orf57 homolog)
- CNST (consortin, connexin sorting protein)
- CPPED1 (calcineurin like phosphoesterase domain containing 1)
- DCDC2 (doublecortin domain containing 2)
- DCUN1D1 (defective in cullin neddylation 1 domain containing 1)
- DYNC1LI1 (dynein cytoplasmic 1 light intermediate chain 1)
- FOXO3 (forkhead box O3)
- GNAQ (G protein subunit alpha q)
- GOPC (golgi associated PDZ and coiled-coil motif containing)
- GPBP1L1 (GC-rich promoter binding protein 1 like 1)
- GPNMB (glycoprotein nmb)
- GRIA1 (glutamate ionotropic receptor AMPA type subunit 1)
- HSPA2 (heat shock protein family A (Hsp70) member 2)
- IKZF4 (IKAROS family zinc finger 4)
- KCNAB1 (potassium voltage-gated channel subfamily A regulatory beta subunit 1)
- KIAA0930 (KIAA0930)
- LIPC (lipase C, hepatic type)
- LOC102152102 (zinc finger protein 345-like)
- MTF1 (metal regulatory transcription factor 1)
- MTX3 (metaxin 3)
- NPPC (natriuretic peptide C)
- ORC4 (origin recognition complex subunit 4)
- OTX2 (orthodenticle homeobox 2)
- PDCD6IP (programmed cell death 6 interacting protein)
- PDS5A (PDS5 cohesin associated factor A)
- POGLUT3 (protein O-glucosyltransferase 3)
- PPP3R1 (protein phosphatase 3 regulatory subunit B, alpha)
- PRICKLE2 (prickle planar cell polarity protein 2)
- PRRC1 (proline rich coiled-coil 1)
- PUM2 (pumilio RNA binding family member 2)
- RBM46 (RNA binding motif protein 46)
- REST (RE1 silencing transcription factor)
- RPS3 (ribosomal protein S3)
- SIM1 (SIM bHLH transcription factor 1)
- SLC6A4 (solute carrier family 6 member 4)
- SLC7A14 (solute carrier family 7 member 14)
- SMAD2 (SMAD family member 2)
- SPTBN1 (spectrin beta, non-erythrocytic 1)
- SYCP1 (synaptonemal complex protein 1)
- TCEAL7 (transcription elongation factor A like 7)
- TGDS (TDP-glucose 4,6-dehydratase)
- TMEM106B (transmembrane protein 106B)
- TP53INP1 (tumor protein p53 inducible nuclear protein 1)
- TRPC1 (transient receptor potential cation channel subfamily C member 1)
- TSR1 (TSR1 ribosome maturation factor)
- ZDHHC15 (zinc finger DHHC-type palmitoyltransferase 15)
- ZNF782 (zinc finger protein 782)

Predicted targets, score 90 to 100 (17):
KPNA4, CABP7, TM7SF3, SBNO1, STEAP2, ZRANB3, IRAG2, ADD3, DYRK4, MGAT2, CACYBP, SNX13, SLC2A3, RNF13, AZI2, MLF1, GPR149

Transcript models since retired from RefSeq, score 80 or more (96):
- XM_003435139
- XM_005619794
- XM_005621528
- XM_005621729
- XM_005622494
- XM_005622495
- XM_005622496
- XM_005622830
- XM_005622831
- XM_005622832
- XM_005624347
- XM_005624348
- XM_005624349
- XM_005625481
- XM_005625485
- XM_005625518
- XM_005625519
- XM_005627034
- XM_005627035
- XM_005627037
- XM_005627039
- XM_005627663
- XM_005628562
- XM_005630168
- XM_005630829
- XM_005631967
- XM_005631968
- XM_005632037
- XM_005632038
- XM_005632039
- XM_005633590
- XM_005634604
- XM_005637041
- XM_005637052
- XM_005642162
- XM_014106648
- XM_014106653
- XM_014106654
- XM_014106656
- XM_014108615
- XM_014108618
- XM_014108619
- XM_014108620
- XM_014108961
- XM_014109314
- XM_014110313
- XM_014110429
- XM_014110433
- XM_014111840
- XM_014111841
- XM_014112318
- XM_014112319
- XM_014114706
- XM_014115336
- XM_014115338
- XM_014115427
- XM_014115505
- XM_014115917
- XM_014115918
- XM_014115919
- XM_014115920
- XM_014115922
- XM_014116447
- XM_014117086
- XM_014117117
- XM_014117141
- XM_014117142
- XM_014117143
- XM_014117145
- XM_014117164
- XM_014118027
- XM_014118028
- XM_014118118
- XM_014118119
- XM_014118593
- XM_014118822
- XM_014118897
- XM_014120722
- XM_014120744
- XM_014120745
- XM_014120746
- XM_014121409
- XM_014121410
- XM_014121535
- XM_014122014
- XM_014122440
- XM_535270
- XM_536268
- XM_538439
- XM_547455
- XM_549041
- XM_844487
- XM_846336
- XM_849730
- XM_853830
- XM_861095
